Organism: Homo sapiens
Source: Harmonizome dataset GeneRIF Biological Term Annotations
Set type: biological term
Association: gene-biological term associations from literature-supported statements describing functions of genes
Measurement: association by literature curation

Genes (4):
- ATP2B4 (ATPase plasma membrane Ca2+ transporting 4)
- ATP5F1B (ATP synthase F1 subunit beta)
- CAPN2 (calpain 2)
- MIR101-1 (microRNA 101-1)

Set: atp5b
ATP synthase, H+ transporting, mitochondrial F1 complex, beta polypeptide. This gene encodes a subunit of mitochondrial ATP synthase. Mitochondrial ATP synthase catalyzes ATP synthesis, utilizing an electrochemical gradient of protons across the inner membrane during oxidative phosphorylation. ATP synthase is composed of two linked multi-subunit complexes: the soluble catalytic core, F1, and the membrane-spanning component, Fo, comprising the proton channel. The catalytic portion of mitochondrial ATP synthase consists of 5 different subunits (alpha, beta, gamma, delta, and epsilon) assembled with a stoichiometry of 3 alpha, 3 beta, and a single representative of the other 3. The proton channel consists of three main subunits (a, b, c). This gene encodes the beta subunit of the catalytic core. [provided by RefSeq, Jul 2008] (NCBI Entrez Gene Database, 506)
